Set: Myopathy
Species: Homo sapiens
Database: Harmonizome dataset DISEASES Curated Gene-Disease Association Evidence Scores 2025
Description: A muscular disease in which the muscle fibers do not function resulting in muscular weakness. (Experimental Factor Ontology, EFO_0004145)
Set type: disease
Association: gene-disease associations by integrating evidence from manual literature curation
Measurement: association by literature curation

Genes (112):
OPA1, MYH7, DNM2, PABPN1, BIN1, DMPK, RYR1, STAC3, SPG7, AFG3L2, SMCHD1, CNBP, GNE, SPEG, CCDC78, DUX4, MTM1, COL6A3, GOSR2, TOP3A, UNC45B, ACTA1, RNASEH1, FKTN, TTN,
HMGCR, JAG2, PLEC, INPP5K, TRIP4, CRYAB, CFL2, KBTBD13, POMK, DGUOK, POGLUT1, LDB3, CAPN3, POMGNT1, POMGNT2, POLG2, KY, GIPC1, TWNK, SELENON, CRPPA, RXYLT1, ANO5, TRIM32, FKRP,
MYOT, TNPO3, HNRNPDL, PYROXD1, TOR1AIP1, SNUPN, LAMA2, MYPN, TMEM43, SLC25A4, LARGE1, ITGA7, DPM2, DPM1, KLHL40, KLHL41, FHL1, DNA2, SYNE1, SYNE2, TRAPPC11, MGME1, DPM3, LMOD3, CHKB,
DAG1, TNNT1, POMT1, POMT2, TCAP, TYMP, EMD, RRM1, COL6A1, COL6A2, LMNA, GGPS1, RRM2B, SGCG, SGCD, SGCB, SGCA, GMPPB, MYL2, NEB, BET1, TPM3, TPM2, POPDC3, POLG,
CAV3, DES, B4GAT1, BAG3, LIMS2, TK2, SVIL, DNAJB6, COL12A1, FLNC, B3GALNT2, DYSF
